# 18S rRNA cytidine N-acetyltransferase activity

Organism: Macaca mulatta
Source: Gene Ontology annotations
Aspect: molecular function
Evidence codes: IBA biological aspect of ancestor; IEA electronic annotation

Catalysis of the reaction: a cytidine in 18S rRNA + acetyl-CoA + ATP + H2O = an N(4)-acetylcytidine in 18S rRNA + ADP + phosphate + CoA + H+.

Genes annotated directly (1):
- NAT10 (N-acetyltransferase 10): enables, IBA; IEA

Identifier: GO:1990883
Parent terms: is a N-acetyltransferase activity; is a catalytic activity, acting on a rRNA
